Organism: Danio rerio
Source: FishEnrichr library GO Molecular Function 2018
Set type: genes annotated to a Gene Ontology molecular function

Genes (23):
- cdkn1ba (cyclin dependent kinase inhibitor 1Ba)
- strn4 (striatin, calmodulin binding protein 4)
- strn3 (striatin, calmodulin binding protein 3)
- cdkn1ca (cyclin dependent kinase inhibitor 1Ca)
- mastl (microtubule associated serine/threonine kinase-like)
- ankle2 (ankyrin repeat and LEM domain containing 2)
- ctnnb1 (catenin beta 1)
- igbp1 (immunoglobulin binding protein 1)
- ppp1r3cb (protein phosphatase 1, regulatory subunit 3Cb)
- ctnnb2 (catenin, beta 2)
- phactr4b (phosphatase and actin regulator 4b)
- cdkn1cb (cyclin dependent kinase inhibitor 1Cb)
- jupb (junction plakoglobin b)
- strn (striatin, calmodulin binding protein)
- anapc4 (anaphase promoting complex subunit 4)
- cttnbp2nlb (CTTNBP2 N-terminal like b)
- shoc2 (SHOC2 leucine rich repeat scaffold protein)
- jupa (junction plakoglobin a)
- cttnbp2nla (CTTNBP2 N-terminal like a)
- ppp1r11 (protein phosphatase 1, regulatory (inhibitor) subunit 11)
- phactr4a (phosphatase and actin regulator 4a)
- cdkn1bb (cyclin dependent kinase inhibitor 1Bb)
- ensaa (endosulfine alpha a)

Gene list: protein phosphatase binding (GO:0019903)
